Compound: PD227552
Species: Homo sapiens
Database: Probes & Drugs

Targets (5):
- CYP1A2 (cytochrome P450 family 1 subfamily A member 2): biochemical pActivity 5.35
- CYP2C19 (cytochrome P450 family 2 subfamily C member 19): biochemical pActivity 4.8
- CYP2C9 (cytochrome P450 family 2 subfamily C member 9): biochemical pActivity 4.85
- CYP2D6 (cytochrome P450 family 2 subfamily D member 6 (gene/pseudogene)): biochemical pActivity 4.65
- CYP3A4 (cytochrome P450 family 3 subfamily A member 4): biochemical pActivity 4.8
